UFM1 conjugating enzyme activity
Mus musculus, Gene Ontology annotations

Isoenergetic transfer of UFM1 from one protein to another via the reaction X-UFM1 + Y = Y-UFM1 + X, where both the X-UFM1 and Y-UFM1 linkages are thioester bonds between the C-terminal amino acid of UFM1 and a sulfhydryl side group of a cysteine residue.

Identifier: GO:0061657
Parent terms: is a ubiquitin-like protein conjugating enzyme activity; is a UFM1 transferase activity
Aspect: molecular function
Evidence codes: IEA electronic annotation; IMP mutant phenotype; ISO sequence orthology

Genes annotated directly (1):
- Ufc1 (ubiquitin-fold modifier conjugating enzyme 1): enables, IMP PMID:33372156; IEA; ISO
